regulation of D-glucose import across plasma membrane
Xenopus tropicalis, Gene Ontology annotations

Any process that modulates the frequency, rate or extent of the import of the hexose monosaccharide glucose into a cell.

Identifier: GO:0046324
Synonyms: regulation of glucose import; regulation of glucose uptake
Parent terms: is a regulation of D-glucose transmembrane transport
Regulates: regulates D-glucose import across plasma membrane
Child terms with annotated genes: negative regulation of D-glucose import across plasma membrane (2); positive regulation of D-glucose import across plasma membrane (2)
Aspect: biological process
Evidence codes: ISS sequence or structural similarity

Genes annotated directly (2):
- rtn2 (reticulon 2): acts upstream of or within, ISS
- c1qtnf12 (C1q and TNF related 12): acts upstream of or within, ISS

Further genes annotated to more specific terms (3):
- appl2 (adaptor protein, phosphotyrosine interacting with PH domain and leucine zipper 2)
- crebl2 (cAMP responsive element binding protein-like 2)
- pid1 (phosphotyrosine interaction domain containing 1)
